Organism: Homo sapiens
Source: miEAA, miRWalk GO mature

microRNAs (17):
- hsa-miR-34a-5p
- hsa-miR-138-5p
- hsa-miR-16-5p
- hsa-miR-193b-3p
- hsa-miR-188-5p
- hsa-miR-93-3p
- hsa-miR-10a-5p
- hsa-miR-186-5p
- hsa-miR-192-5p
- hsa-miR-941
- hsa-miR-92a-3p
- hsa-miR-23b-3p
- hsa-miR-18a-5p
- hsa-miR-335-5p
- hsa-miR-215-5p
- hsa-miR-128-3p
- hsa-miR-30a-5p

microRNA set: GO0090129 positive regulation of synapse maturation
